# GOBP_TERTIARY_ALCOHOL_METABOLIC_PROCESS

Organism: Mus musculus
Source: MSigDB 2026.2.Mm, GO biological process

tertiary alcohol metabolic process

Members (23):
- Akr1c18 (aldo-keto reductase family 1, member C18)
- Hsd11b2 (hydroxysteroid 11-beta dehydrogenase 2)
- Akr1c19 (aldo-keto reductase family 1, member C19)
- Bmp2 (bone morphogenetic protein 2)
- Cyp11b1 (cytochrome P450, family 11, subfamily b, polypeptide 1)
- Cbr4 (carbonyl reductase 4)
- Bmp5 (bone morphogenetic protein 5)
- Cyp17a1 (cytochrome P450, family 17, subfamily a, polypeptide 1)
- Hsd3b1 (hydroxy-delta-5-steroid dehydrogenase, 3 beta- and steroid delta-isomerase 1)
- Cyp21a1 (cytochrome P450, family 21, subfamily a, polypeptide 1)
- Cyp11b2 (cytochrome P450, family 11, subfamily b, polypeptide 2)
- Rest (RE1-silencing transcription factor)
- Cyp11a1 (cytochrome P450, family 11, subfamily a, polypeptide 1)
- Akr1a1 (aldo-keto reductase family 1, member A1)
- Wnt4 (WNT family member 4)
- Dkk3 (dickkopf WNT signaling pathway inhibitor 3)
- Akr1c13 (aldo-keto reductase family 1, member C13)
- Cacna1h (calcium channel, voltage-dependent, T type, alpha 1H subunit)
- Akr1b1 (aldo-keto reductase family 1 member B)
- H6pd (hexose-6-phosphate dehydrogenase (glucose 1-dehydrogenase))
- Dgkq (diacylglycerol kinase, theta)
- Akr1c21 (aldo-keto reductase family 1, member C21)
- Akr1c6 (aldo-keto reductase family 1, member C6)

Exact source: GO:1902644
